# CCNDBP1

Organism: Homo sapiens
Source: miEAA, NPInter mature

microRNAs (21):
hsa-miR-4256 hsa-miR-23c hsa-miR-423-5p hsa-miR-4273 hsa-miR-499a-3p hsa-miR-7-2-3p hsa-miR-6504-3p hsa-miR-23a-3p hsa-miR-23b-3p hsa-miR-300 hsa-miR-3064-3p hsa-miR-130a-3p hsa-miR-130b-3p hsa-miR-433-3p hsa-miR-4279 hsa-miR-3184-3p hsa-miR-381-3p hsa-miR-556-3p hsa-miR-323b-3p hsa-miR-149-3p hsa-miR-4644
